Disease: Ocular Toxoplasmosis
Species: Mus musculus
Database: Rat Genome Database disease ontology annotations
Description: Infection caused by the protozoan parasite TOXOPLASMA in which there is extensive connective tissue proliferation, the retina surrounding the lesions remains normal, and the ocular media remain clear. Chorioretinitis may be associated with all forms of toxoplasmosis, but is usually a late sequel of congenital toxoplasmosis. The severe ocular lesions in infants may lead to blindness.
Identifier: DOID:9004945
Synonyms: ocular toxoplasmoses
Parent terms: is a Parasitic Eye Infections; is a toxoplasmosis
Evidence codes: IEP expression pattern; IMP mutant phenotype; ISO sequence orthology

Genes annotated directly (5):
- Il17a (interleukin 17A): ISO PMID:22927448 | treatment, IMP PMID:22927448
- Il10 (interleukin 10): IMP PMID:19026704
- Anxa1 (annexin A1): IEP PMID:22740770
- Il27 (interleukin 27): disease progression, IEP PMID:29779048
- Nod2 (nucleotide-binding oligomerization domain containing 2): susceptibility, ISO PMID:23100559
